Organism: Mus musculus (genes given as human orthologs)
Source: Harmonizome dataset MPO Gene-Phenotype Associations
Set type: phenotype
Association: gene-phenotype associations from phenotyping studies of knockout mice
Measurement: association by various assays depending on phenotype

Genes (15):
LARGE1 TRIM2 AIFM1 GJA10 PRPH2 CACNA2D4 UCHL3 ASIC3 CABP4 CACNA1F CRX LRP5 NPHP4 ERC2 ATOH7

Gene set: thin retinal outer plexiform layer
reduced thickness of the retinal layer that is the site of synapses between the rods and cones (axons) and the horizontal and bipolar cells (dendrites) (Mammalian Phenotype Ontology, MP_0008519)
Link: http://www.informatics.jax.org/searches/Phat.cgi?id=MP:0008519
